# tRNA (adenine) methyltransferase activity

Organism: Xenopus laevis
Source: Gene Ontology annotations
Aspect: molecular function
Evidence codes: IEA electronic annotation

Catalysis of the reaction: S-adenosyl-L-methionine + tRNA = S-adenosyl-L-homocysteine + tRNA containing methyladenine.

Genes annotated directly (1):
- trmt61b.L (tRNA methyltransferase 61B L homeolog): enables, IEA

Further genes annotated to more specific terms (3):
- trmt10c.S (tRNA methyltransferase 10C, mitochondrial RNase P subunit S homeolog)
- trmt61a.L (tRNA methyltransferase 61A L homeolog)
- trmt10c.L (tRNA methyltransferase 10C, mitochondrial RNase P subunit L homeolog)

Identifier: GO:0016426
Parent terms: is a tRNA methyltransferase activity; is a S-adenosylmethionine-dependent methyltransferase activity
Child terms with annotated genes: tRNA (adenine(9)-N1)-methyltransferase activity (2); tRNA (adenine(58)-N1)-methyltransferase activity (2)
